Transcription factor: ZNF473 (zinc finger protein 473)
Species: Homo sapiens
Database: ChEA3 tissue library, colon
Content: genes co-expressed with the factor in samples of this tissue

Co-expressed genes (300):
ZNF77, LSG1, NUP58, ZSCAN21, EIF2S1, FANCB, H2AC25, CBX8, CDCA2, INTS13, ULBP3, HOMER1, ARL13B, NUP98, MATCAP2, SAMD15, ALKBH1, CCDC138, ANLN, RSL24D1, SUZ12, PPAT, ZNF184, DBF4, TTK,
RPF2, CAMSAP1, RRN3, RPAP3, RINT1, CCT4, CENPU, TAF4B, RFC2, JADE3, C4orf46, RAE1, POLR1F, CCNT1, DDX21, WDHD1, ZNF670, CDK7, ZNF597, RLF, RIOK1, GNPDA1, TIPIN, PRPF4, TYW1B,
CENPQ, CKAP2, RGS9BP, ZKSCAN5, RANBP6, PMS2, ZNF263, CLP1, NCAPG2, FBXO33, SUV39H2, POLR1B, PACC1, ULBP1, ETF1, NOC3L, NUFIP1, DLGAP5, TRMT5, SLF1, RRP15, SIRT1, VRK1, MSANTD4, MRM2,
TMEM237, NUSAP1, CPSF3, RAET1L, HSF2, FAM220A, RABGEF1, ACTR6, PSMC2, ERCC6L, ATP5MF-PTCD1, CCT2, NEIL3, SLC39A6, KIF14, DENR, PSMC1, SUPV3L1, ZNF860, RHEBL1, FANCM, ZNF286A, EPOP, ZNF146, RPS5,
DUSP14, POLR3F, ADNP2, FAM133B, PCNA, GATC, ZNF92, SPTY2D1, NUDT21, TRMT10C, NDC80, DBIL5P, ENOPH1, RSL1D1, ZNF138, ZNF878, TRIM37, BAG5, MNAT1, SMU1, OLA1, SSX2IP, MSH2, BRIX1, CEP72,
NUP54, ZW10, CKAP5, RCBTB1, RFC4, DNA2, RACGAP1, SMARCA5, ILF2, CBARP, PITHD1, WDCP, MED21, HAT1, HSF2BP, INTS2, NARS2, TRIT1, SSB, ATAD2, MASTL, NKRF, SFR1, METAP2, PIP5K1A,
ABCF2, ATP6V1E2, BUB1B, CBX3, CENPA, SKA2, RLIG1, PALS2, LRRC8E, TFAM, HEATR1, BUB1, RFWD3, CCT6A, GLO1, ELOVL3, XTBD1, ECT2, COPS8, GPR19, PORCN, CAMK2N2, TEX10, GFM2, CCNB3,
ORC5, MSL3B, RTN4R, CASTOR2, PGM2, CCDC87, NIFK, AGTPBP1, ABCE1, CCDC59, RNF224, RPP40, CDK1, ASNSD1, UTP14A, NUP133, KATNA1, CCDC126, HACD3, ALKBH8, DCUN1D5, CCNB2, H1-6, PEX12, PSMD12,
ZNF416, RABEP1, SNRNP48, CFAP20, KIF18A, RRP1B, TRMT6, PLAA, KLHL15, MSX2, RPL4, RPL22L1, ARHGAP19, STMN1, CDK5, EIF3B, NUP160, NSUN2, EXO1, UBE2SP2, TMEM38B, WDR47, WDR36, CEP55, GEMIN5,
RFC3, CDC23, ARMC1, OSGIN2, CCSAP, NEMP1, HNRNPC, CDC25C, MND1, PRDX1, BMI1, RPUSD2, THAP10, NCAPD3, CDC45, HSPA4, GPN3, GRSF1, MCM2, ZSCAN12P1, ZNF749, BCAS2, APTX, SLBP, POLR2C,
ZNF165, OBI1, YEATS4, DIAPH3, FAM53A, SDE2, TRIM23, UNC5A, WDR75, SOCS7, SOX8, BBS7, AC004381.6, CEBPZ, H2AZ2, YME1L1, USP1, IPO7, ZFP1, DDIAS, RBBP5, BTBD1, VMA21, CDC25A, AUNIP,
SMG8, DDX50, CITED1, DIS3, FANCI, MCM10, HBS1L, NUP93, ACTL6A, S100A2, PAPSS1, PLK4, DNAJC6, ZC3H15, MAD2L1, GAS2L3, MKRN2, WDR53, CLPB, PINX1, EZH2, SGO2, SEH1L, RPL32P29, MRPL19
